Set: GOBP_REGULATION_OF_KERATINOCYTE_DIFFERENTIATION
Species: Homo sapiens
Database: MSigDB 2026.2.Hs, GO biological process
Description: regulation of keratinocyte differentiation
Exact source: GO:0045616

Members (43):
- ABCA12 (ATP binding cassette subfamily A member 12)
- ALOX15B (arachidonate 15-lipoxygenase type B)
- AQP3 (aquaporin 3 (Gill blood group))
- COPS3 (COP9 signalosome subunit 3)
- CYP27B1 (cytochrome P450 family 27 subfamily B member 1)
- DSG1 (desmoglein 1)
- DSP (desmoplakin)
- ERBIN (erbb2 interacting protein)
- ERRFI1 (ERBB receptor feedback inhibitor 1)
- ETV4 (ETS variant transcription factor 4)
- EXTL3 (exostosin like glycosyltransferase 3)
- FOXC1 (forkhead box C1)
- HOXA7 (homeobox A7)
- IL20 (interleukin 20)
- KRT14 (keratin 14)
- KRT15 (keratin 15)
- KRT36 (keratin 36)
- KRT84 (keratin 84)
- MACROH2A1 (macroH2A.1 histone)
- MACROH2A2 (macroH2A.2 histone)
- MED1 (mediator complex subunit 1)
- MIR125B1 (microRNA 125b-1)
- NCOA3 (nuclear receptor coactivator 3)
- NME2 (NME/NM23 nucleoside diphosphate kinase 2)
- NUMA1 (nuclear mitotic apparatus protein 1)
- OVOL2 (ovo like zinc finger 2)
- OVOL3 (ovo like zinc finger 3)
- PKP1 (plakophilin 1)
- PRKCH (protein kinase C eta)
- REG3A (regenerating family member 3 alpha)
- REG3G (regenerating family member 3 gamma)
- ROCK1 (Rho associated coiled-coil containing protein kinase 1)
- ROCK2 (Rho associated coiled-coil containing protein kinase 2)
- SFN (stratifin)
- SGPP1 (sphingosine-1-phosphate phosphatase 1)
- SHOC2 (SHOC2 leucine rich repeat scaffold protein)
- SPRR5 (small proline rich protein 5)
- SRSF6 (serine and arginine rich splicing factor 6)
- TRIM16 (tripartite motif containing 16)
- VDR (vitamin D receptor)
- ZBED2 (zinc finger BED-type containing 2)
- ZFP36 (ZFP36 zinc finger CCCH-type)
- ZFP36L1 (ZFP36 like 1 zinc finger CCCH-type)
